Gene set: Hyperglyceridemia
Species: Homo sapiens
Database: Enrichr library PheWeb 2019
Set type: genes mapped to variants associated with a trait
Resource: http://pheweb.sph.umich.edu/

Genes (26):
ADIPOR1 APOA5 BUD13 CBLB CDCA7L COX7C CYB5R1 DAOA DIAPH3 DPP10 FUT8 GFRA2 HLA-DRB1 IGF1R IGHA2 IGSF21 MRGPRX2 MSRA MYO3B NAP1L6P PRKN PTPRG RERGL ST6GALNAC5 ZNF229
ZPR1
